Organism: Homo sapiens
Source: ChEA3 tissue library, pancreas
Content: genes co-expressed with the factor in samples of this tissue

Co-expressed genes (300):
EPC2, SNRK, FHIP2A, DPP8, WDR37, FOXJ3, MAP3K2, NR1D2, UBE2J1, TBC1D15, CYLD, BLTP3B, RORA, KCTD18, PP2D1, BRAF, RAB21, RAB22A, RAB11FIP2, UBE2D3, PPP3CC, HIPK1, TOX, KLF11, TAB2,
TBK1, MACO1, LATS1, LMO2, SECISBP2L, BRAP, CPEB4, WBP11, PLEKHF2, C2orf69, HLF, THAP5, DENND6A, SAMTOR, TADA2B, THUMPD3, HIPK3, TMF1, NCOA1, CDC42SE2, MEF2A, SH3GLB1, MTMR10, PCDHB4, C9orf72,
PDZD8, ATOSA, IPMK, CEP120, FBXL3, USP38, SENP6, ZFP28, CDC14A, TMOD1, LZTFL1, ATMIN, RSBN1, ZC3H12C, BAG5, TAX1BP1, PRDM4, SCAF8, ZNF639, ZRANB1, RIPK1, EIF4E3, WAC, LRRFIP2, PPM1A,
RNF6, BPNT2, SAMD8, SEC24D, HECA, LIN54, SOWAHA, ARHGEF12, AFTPH, RAB39B, PTBP3, RRAGC, GAB2, MFSD6, BCL2L11, SLU7, GNA13, ZNF275, CSGALNACT2, FBXO25, FRS2, ZNF148, DAZAP2, YTHDC1, IDS,
UTP3, SOS2, CNOT6L, RNMT, TGFBRAP1, RAPH1, RP3-403A15.5, TRIM33, ZFAND4, PELI2, CCDC149, AFF1, ZNF197, USP12, MCPH1, ZNF398, OTUD4, CLGN, UBL3, GOLGA5, DYRK1A, RMP64, DGKE, FEM1C, ZBTB21,
VEZF1, CCNY, TMEM170B, OTUD1, USP30, RHOQ, PPP6C, LRRC8B, BICRAL, EAF1, CFAP97, SBDS, TRAF6, TMEM167B, RYBP, PTBP2, UBE2Q1, SMARCE1, GNPDA2, PPM1B, SNX18, ECPAS, MID2, UBQLN1, FOXO1,
CAPN7, RNF38, ZCCHC2, FOXJ2, HERPUD2, MTRF1L, USP2, MOAP1, ARPP19, PDS5B, IKZF5, IK, RAB5A, CRY1, PXK, GPRIN3, SUCO, WAPL, FBXO30, RBM27, FOXN3, UBE2FP1, ATXN1L, JAK1, RP1-131F15.2,
ZFAND5, MARK1, METTL14, SRXN1, R3HCC1L, USP16, EOGT, FYTTD1, PPP4R3A, PDE4B, ATE1, ARL8B, VPS54, MBD2, IL6ST, RNF13, PSMD6, LSM14A, CPEB3, JAZF1, ZNF510, SETD2, SOCS5, DCAF10, NRIP1,
CIPC, CPEB2, ZNF721, SETBP1, NAA30, RNF19B, ZNF654, HIVEP2, ETS1, CRTC3, PCM1, RASSF5, H2BC21, TSNAX, BCOR, CREBRF, TRAPPC10, PCGF5, HUS1B, FEM1B, ZNF175, SOCS4, ZXDB, VAPA, FBXO33,
UBR3, SEC24B, SYNJ1, GPATCH11, KLF9, LRRC37A16P, MSL2, PGGT1B, ZNF624, CDKN2AIP, KAT6A, RNF11, NAT16, TANK, HNRNPH2, MAP4K5, TEF, SNAP29, ZNF350, ZBTB6, CEP85L, PRKD3, GRAP, SHOC2, CSDE1,
SEC63, ZBTB14, CCSER2, TIGD6, ZFP3, APPL1, ANKRD18EP, SH3BP5, USP7, TBCEL, ZNF507, PHF3, AGFG1, LARP1B, ELL2, KDM4C, RLF, BZW1P2, MAP2, RPS6KA3, RICTOR, NR3C1, WASL, AGGF1, SIK3,
ANKRD13C, SLAIN2, RP11-382A20.3, MIER1, ZNF25, CRY2, RP11-50E11.2, KIAA0408, CEBPG, FBXL5, KLF10, SRP72, RNF180, XPO4, USP15, FNIP2, AMPD3, PITHD1, ABI1, TSPYL2, MTMR3, UFL1, HAPSTR1, KBTBD2, FAM107B

Transcription factor: ZNF800 (zinc finger protein 800)
